Organism: Drosophila melanogaster
Source: FlyEnrichr library GO Biological Process 2018
Set type: genes annotated to a Gene Ontology biological process

Genes (77):
pico, dar1, sax, p53, Myc, Rassf, RhoGAP92B, dsh, Rac1, Ilp2, wit, stan, Akt, rictor, Vang, Sec8, Arp3, chico, cpb, Orct2, ey, Pak, nmo, Synj, mTor,
Wnt5, btsz, gbb, PIP4K, Gbp1, InR, step, Trpml, Pi3K92E, Ilp6, Mad, cac, caz, sNPF, Tcs5, bchs, Sin1, Synd, Rheb, tsl, p38b, S6k, Arfip, pk, PICK1,
mnb, Pdk1, lic, Arp2, upd2, Abp1, tkv, Hipk, RhoGAP68F, dlg1, Octbeta2R, trio, Med, spas, sNPF-R, simj, stau, Ank2, shot, Snx16, Zyx, Desat1, fz, Sdc, Tctp,
Nf1, kis

Set: positive regulation of developmental growth (GO:0048639)
